Organism: Homo sapiens
Source: Human Phenotype Ontology gene annotations

Genes with this phenotype in their diseases (41):
- CACNB4 (calcium voltage-gated channel auxiliary subunit beta 4): episodic ataxia type 5 (OMIM:613855, 1/9); Episodic ataxia type 5 (ORPHA:211067, frequent)
- POLG (DNA polymerase gamma, catalytic subunit): Spinocerebellar ataxia with epilepsy (ORPHA:254881, frequent)
- RFC1 (replication factor C subunit 1): cerebellar ataxia with neuropathy and bilateral vestibular areflexia syndrome (OMIM:614575, 27/27)
- ATXN1 (ataxin 1): spinocerebellar ataxia type 1 (OMIM:164400)
- STUB1 (STIP1 homology and U-box containing protein 1): Autosomal recessive cerebellar ataxia due to STUB1 deficiency (ORPHA:412057, occasional)
- COQ2 (coenzyme Q2, polyprenyltransferase): Multiple system atrophy, cerebellar type (ORPHA:227510, frequent); multiple system atrophy (OMIM:146500); Multiple system atrophy, parkinsonian type (ORPHA:98933, occasional)
- COL18A1 (collagen type XVIII alpha 1 chain): Knobloch syndrome 1 (OMIM:267750, 1/1)
- SCN8A (sodium voltage-gated channel alpha subunit 8): cognitive impairment with or without cerebellar ataxia (OMIM:614306, 1/1)
- PMPCA (peptidase, mitochondrial processing subunit alpha): autosomal recessive spinocerebellar ataxia 2 (OMIM:213200, 17/17); Autosomal recessive cerebelloparenchymal disorder type 3 (ORPHA:1170, very frequent)
- PIK3R5 (phosphoinositide-3-kinase regulatory subunit 5): Spinocerebellar ataxia with axonal neuropathy type 2 (ORPHA:64753, frequent)
- UBAP1 (ubiquitin associated protein 1): spastic paraplegia 80, autosomal dominant (OMIM:618418, 7/30)
- ATXN3 (ataxin 3): Machado-Joseph disease (OMIM:109150, 15/20); Machado-Joseph disease type 3 (ORPHA:276244, frequent); Machado-Joseph disease type 2 (ORPHA:276241, frequent); 1 more
- GRM1 (glutamate metabotropic receptor 1): autosomal recessive spinocerebellar ataxia 13 (OMIM:614831, 1/1)
- SAMD9L (sterile alpha motif domain containing 9 like): spinocerebellar ataxia 49 (OMIM:619806, 9/9)
- SPTBN2 (spectrin beta, non-erythrocytic 2): spinocerebellar ataxia type 5 (OMIM:600224)
- VLDLR (very low density lipoprotein receptor): cerebellar ataxia, impaired intellectual development, and dysequilibrium syndrome 1 (OMIM:224050)
- WWOX (WW domain containing oxidoreductase): autosomal recessive spinocerebellar ataxia 12 (OMIM:614322, 16/16)
- POLR3A (RNA polymerase III subunit A): leukodystrophy, hypomyelinating, 7, with or without oligodontia and/or hypogonadotropic hypogonadism (OMIM:607694, 3/19)
- POLR3B (RNA polymerase III subunit B): leukodystrophy, hypomyelinating, 7, with or without oligodontia and/or hypogonadotropic hypogonadism (OMIM:607694, 3/19)
- UCHL1 (ubiquitin C-terminal hydrolase L1): early-onset progressive neurodegeneration-blindness-ataxia-spasticity syndrome (OMIM:615491, 6/6)
- EXOSC9 (exosome component 9): pontocerebellar hypoplasia, type 1D (OMIM:618065, 1/3)
- ATXN2 (ataxin 2): spinocerebellar ataxia type 2 (OMIM:183090)
- GDAP2 (ganglioside induced differentiation associated protein 2): spinocerebellar ataxia, autosomal recessive 27 (OMIM:618369, 1/2)
- ATXN10 (ataxin 10): Spinocerebellar ataxia type 10 (ORPHA:98761, frequent)
- GRID2 (glutamate ionotropic receptor delta type subunit 2): Autosomal recessive congenital cerebellar ataxia due to GRID2 deficiency (ORPHA:363432, frequent)
- SLC1A3 (solute carrier family 1 member 3): Episodic ataxia type 6 (ORPHA:209967, occasional)
- TBP (TATA-box binding protein): spinocerebellar ataxia type 17 (OMIM:607136)
- FGF14 (fibroblast growth factor 14): Spinocerebellar ataxia type 27A (ORPHA:98764, very frequent); spinocerebellar ataxia 27A (OMIM:193003, 12/14)
- TMEM106B (transmembrane protein 106B): leukodystrophy, hypomyelinating, 16 (OMIM:617964, 1/4)
- MRE11 (MRE11 double strand break repair nuclease): Ataxia-telangiectasia-like disorder (ORPHA:251347, occasional); ataxia-telangiectasia-like disorder 1 (OMIM:604391)
- VPS13D (vacuolar protein sorting 13 homolog D): autosomal recessive cerebellar ataxia-saccadic intrusion syndrome (OMIM:607317, 1/12)
- TDP1 (tyrosyl-DNA phosphodiesterase 1): Spinocerebellar ataxia with axonal neuropathy type 1 (ORPHA:94124, frequent)
- CACNA1A (calcium voltage-gated channel subunit alpha1 A): episodic ataxia type 2 (OMIM:108500)
- ITPR1 (inositol 1,4,5-trisphosphate receptor type 1): spinocerebellar ataxia type 29 (OMIM:117360, 2/4); spinocerebellar ataxia type 15/16 (OMIM:606658, 9/13)
- SPG11 (SPG11 vesicle trafficking associated, spatacsin): hereditary spastic paraplegia 11 (OMIM:604360)
- APTX (aprataxin): ataxia, early-onset, with oculomotor apraxia and hypoalbuminemia (OMIM:208920)
- PRKCG (protein kinase C gamma): Spinocerebellar ataxia type 14 (ORPHA:98763, occasional)
- PRDX3 (peroxiredoxin 3): spinocerebellar ataxia, autosomal recessive 32 (OMIM:619862, 1/5)
- SDHA (succinate dehydrogenase complex flavoprotein subunit A): neurodegeneration with ataxia and late-onset optic atrophy (OMIM:619259, 1/2)
- AFG3L2 (AFG3 like matrix AAA peptidase subunit 2): spinocerebellar ataxia type 28 (OMIM:610246, 5/11)
- SETX (senataxin): Spinocerebellar ataxia with axonal neuropathy type 2 (ORPHA:64753, frequent); spinocerebellar ataxia, autosomal recessive, with axonal neuropathy 2 (OMIM:606002)

Further genes annotated to more specific terms (15):
- UROC1 (urocanate hydratase 1)
- PAX7 (paired box 7)
- THG1L (tRNA-histidine guanylyltransferase 1 like)
- KCND3 (potassium voltage-gated channel subfamily D member 3)
- PRRT2 (proline rich transmembrane protein 2)
- RBL2 (RB transcriptional corepressor like 2)
- SACS (sacsin molecular chaperone)
- ATP1A2 (ATPase Na+/K+ transporting subunit alpha 2)
- SYT14 (synaptotagmin 14)
- BEAN1 (brain expressed associated with NEDD4 1)
- SCN1A (sodium voltage-gated channel alpha subunit 1)
- CACNA1G (calcium voltage-gated channel subunit alpha1 G)
- SOX3 (SRY-box transcription factor 3)
- GCH1 (GTP cyclohydrolase 1)
- FASTKD5 (FASTK mitochondrial RNA regulator 5)

Phenotype: Gaze-evoked nystagmus
Nystagmus made apparent by looking to the right or to the left.
Identifier: HP:0000640
Parent terms: is a Nystagmus
Child terms with annotated genes: Gaze-evoked horizontal nystagmus (19)
